Organism: Drosophila melanogaster
Source: FlyBase gene groups

Members (16):
Pex12, CG33474, Pex10, Pex11c, Pex3, Pex1, Pex5, Pex14, Pex23, Pex16, Pex19, Pex7, Pex11ab, Pex6, Pex13, Pex2

Gene group: Peroxins (PEX)
Identifier: FBgg0000461
